# antigen processing and presentation of peptide or polysaccharide antigen via MHC class II (GO:0002504)

Organism: Homo sapiens
Source: miEAA, GO Annotations indirect mature

microRNAs (14):
- hsa-miR-548c-3p
- hsa-miR-128-3p
- hsa-miR-3681-3p
- hsa-miR-3928-3p
- hsa-miR-1304-5p
- hsa-miR-124-5p
- hsa-miR-6858-5p
- hsa-miR-3915
- hsa-miR-4496
- hsa-miR-27b-3p
- hsa-miR-4689
- hsa-miR-27a-3p
- hsa-miR-216a-3p
- hsa-miR-1224-5p
